Pancreas-L1-endothelial
Homo sapiens, Enrichr library Azimuth 2023

Set type: marker genes of a cell type
Resource: https://azimuth.hubmapconsortium.org/

Genes (9):
- GNG11 (G protein subunit gamma 11)
- SERPINE1 (serpin family E member 1)
- ENG (endoglin)
- ESM1 (endothelial cell specific molecule 1)
- MMP1 (matrix metallopeptidase 1)
- STC1 (stanniocalcin 1)
- PECAM1 (platelet and endothelial cell adhesion molecule 1)
- CLDN5 (claudin 5)
- RGCC (regulator of cell cycle)
